Set: immune system disease
Species: Homo sapiens
Database: Harmonizome dataset GWASdb SNP-Disease Associations
Description: A disease of anatomical entity that is located_in the immune system. (Human Disease Ontology, DOID_2914)
Link: http://jjwanglab.org/gwasdb/gwasdb2/gwasdb2/go_trait/DOID:2914
Set type: disease
Association: gene-disease associations by manual GWAS curation
Measurement: genetic association by data aggregation from genome-wide association and other genetic association studies

Genes (2897):
FUT6 FUT8 HNF1A F7 MGAT5 PMS1 CDYL2 TBX1 YWHAZ B3GAT1 IPO7 SCUBE2 SUPT20H PROCR ALG5 ABO CEP112 SLC26A11 RNF220 CHAT SNTG1 CDH4 TSBP1 BACH2 HLA-DQA1
MYH7B EDEM2 KNG1 F13A1 TRPC4AP BTNL2 NOTCH4 STRN MSH5 CFB STX4 TCF19 GSS ACSS2 TMPRSS6 ACKR1 HRG F10 WHR1 CFAP251 STAT4 KAT8 HLA-DPB1 HSPA1L PRRC2A
TAP2 C2 TNPO3 HFE SURF4 MUCL3 F5 MMP24 F12 HLA-DRA LPP PIGU GPANK1 NPRL3 MUC22 ITCH HYDIN ST6GAL1 HK1 ABCF1 SH2B3 TNXB C6orf15 TRIM31 VARS2
HCG9 POU5F1 PSORS1C1 HLA-DPA1 ARHGEF3 PSORS1C3 MUC21 RNF39 HCG18 POLR1H ITGAM GCKR ATXN2 PFN3 TNFRSF13B GGT1 GTF2H4 STX1B NCR3 GPSM3 GTF2I MICB SETD1A FER1L4 SLC44A4
MCF2L BCL7C CNBD2 LUC7L CSMD1 RPL22L1 VKORC1 PHF20 JMJD1C ITPA NFS1 UQCC1 ROMO1 F11 CPNE1 LNPEP RBM12 IL2RA IPO8 GPX2 GLIS3 HLA-DQB2 RALY CCND3 CARMIL1
VWF MACROD2 SACK1C HNF4A UBE2L3 AHCY IL12RB2 C1QTNF6 ERCC3 PROC FCER1A FAM234A EHMT2 TNIP1 ASIP RBM39 BLTP1 EIF2S2 BLK RNASET2 EIF6 GPATCH4 IKZF3 CLEC16A SLC22A12
NRXN2 PRKCE SPRED2 GGT7 CNTNAP2 DNM3 ASPM F13B USP49 SMC1B UBASH3A CFHR5 SGCZ SMG7 RCL1 PRKAG2 IL33R SNAPC4 CR1 ENTPD3 RGS14 HLA-J CCHCR1 ZBTB41 DMGDH
PEAR1 IRF8 SORCS2 STXBP5 CFH ELMO1 ETS1 CD247 STAT6 FN3KRP FBXL19 DDX39B KCTD10 ANK1 CCDC162P TNFAIP3 LOC100506023 ITGAX DNAAF9 WNT3 MED4 CHMP4B IFI16 BANK1 SLC39A11
GOLGB1 SPECC1 PSMD13 MGAT3 TTK CRHR1 ERGIC1 RAD51B GNB1L IL13 CYP2C9 SPTA1 NEGR1 ERAP1 TSHR SLC2A9 GCK WWOX FRS3 ARK2N UNC5C MICA ITPR3 PTPRD CIMAP1B
ZMIZ1 MPP1 TYR ARHGAP31 MPST YDJC CNTN4 EXOC3L4 PIEZO1 FOXP1 SMARCB1 PRDM16 TG WDR36 MED20 MAP3K2 SLC34A1 LRMDA HLA-A PXK GDF5 ZFPM2 CYP27C1 G6PD RORA
CACNA1C NRG3 GEN1 KIAA0319L TMCC2 NDUFA13 PEX6 TLR1 JAZF1 CD80 RBFOX1 DLG2 FCGR2A SLC17A1 THRB SELENBP1 FCRL3 JAK2 SLF2 NSD1 RAMP1 PLCB1 FAM20A SYCE2 TTC7A
PRKN GMPR NAALADL2 HLA-DQB1 SOX5 GCDH ROBO2 NAB1 PYCARD LINGO2 DOCK2 CFHR4 HECTD4 FUS PLCL1 CDKAL1 MOG CADPS LIPC SLC17A2 SLC9A4 PTPRK CFHR2 TLR10 RERE
ABI3BP TRIM38 CALR NELL1 BHMT MYB SCGN PPCDC ERG SLAMF6 USH2A FCRL1 RANGAP1 GSDMB TAOK1 GSDMA MRPS17 PVT1 ALPL HBS1L TNNT3 NPAS3 KALRN TFRC ABCB11
TLR6 FANCA PRICKLE4 CNTNAP5 ICA1 FSTL4 TMEM39A TGM5 GP1BA LOC145837 AGBL1 ADARB2 UBE2E2 PDE4D GPR19 B4GALT1 ITGA4 ARID5B NCOA6 LRRC47 MDGA2 KIAA1328 BCKDK EEF1D FARSA
APOBEC3B ERGIC3 WNK1 AFF1 BCAT2 C20orf173 PIGF EPB41L1 NMRAL1 CASC15 TF MARCHF8 STKLD1 FHIT GRK6 PHRF1 ANKRD44 FAM114A1 TFR2 PNPLA3 LY86-AS1 PUS10 WDFY4 ASTN2 AAR2
H4C2 ARHGDIB OR10Z1 NDUFV3 SKIC2 TNFRSF1A FAR2 ABCC4 CUX2 RAD23A ACOXL MOB3B ANXA11 RASGRP3 F2R EYS PRICKLE1 PDE4B NCAPH2 GLDC TIMMDC1 FADS1 GPLD1 EPB41L2 CFAP45
TRIM15 AGPAT1 ZNF423 AAA1 NTM CACNA1I GPR161 PSD3 PARVB INTS9 ITGAL EPO TAGAP PDGFC GPC6 ITPK1 PLA2G4C TMEM128 CALHM2 PDCD11 ANKRD55 MAEL LDLRAD3 CDH13 GFRA1
PYGM AGR2 RAB23 MICAL2 RELL1 IGF2BP3 SSR1 ATP2B4 CEP128 CD40 UBTF IL18RAP BAZ1B HLA-DOA DOCK7 GEMIN4 TLCD3A BBS2 RBFOX3 DPYD DSCAM CNTN5 JAKMIP1 CD226 CERS5
TST GATAD2A LINC00299 SLFN14 LRP1B VAV3 THSD4 CDK12 ERC2 PCDH15 ARHGAP15 PSMD3 IKZF4 TNFSF15 BRD3 EBI3 CDK6 TRAF1 SAMD9L ABCC3 CARINH ANKRD6 VRK3 TRAF4 CCSER1
FCRL5 RNF40 FBXL20 EGFL8 CDKN2A MAPT RNF5 TMEM156 ATG5 ABCG1 LRP4 TSLP VSIG8 ZAN ANKS1A TNFSF13 EHD3 ITPR2 MCPH1 ABCG2 ALDH8A1 GABBR2 RELN IRAK2 PLEC
CLRN2 MYRIP HSD17B12 ASH1L ALDH1L2 MBNL1 ESR1 GIGYF1 SLIT3 DOK6 RABEP1 PHACTR2 SMAD3 ABCF2 KIF1B IFIH1 KIF24 C1orf115 CARD8 TMEM50A SPIB ERAL1 FAM222B CCDC144CP CHODL
IL7R MACIR ATF6 ARSB AVEN HS6ST3 FCRL2 MYO9B FBXO7 IL1R1 CEP104 LINC00305 DOT1L MACO1 CARD11 ODF2L CAMKMT N4BP2 SCO2 TFEB SH3GL1 RPGRIP1L SCAMP2 SCUBE1 GRIK4
FGD6 BRCA1 PLCL2 RAB5C GRB2 PRKD1 NRROS OR6Y1 ATAT1 GLI3 SBF2 IKZF1 PTPN11 BLTP3A CTNNA2 AVL9 RPL3 PRCP CLCA1 CLDN10 TRIM26 ARMC9 BANP ST3GAL3 LMAN2
AGER ITPKC REL FNTB BAK1 IL4R NCOR2 PRH1-PRR4 TYMP USP13 UROS SLC30A8 CDH23 LOC284294 PRUNE2 SMOC2 CIMIP4 MAP3K5 BBS5 ZPBP2 LRP2 EPS15L1 STAB2 LAMC2 HCG22
ARHGEF19 COPZ1 ITGA11 SRCAP DOCK8 AP2B1 GRK4 RAC2 DDX6 MB21D2 MYO7B PTPN2 CDKN1B SLC24A3 CTNND2 CTSH PLCG2 MMEL1 OLAH CA1 FIG4 EPAS1 SCAMP5 LOC643339 UPK1B
LINC00578 NKAIN2 DPH2 ABCC9 VAV2 GRTP1 STPG2 CHAF1A CYP2C18 DCTN5 FOXP2 ILRUN CADM3 PHF12 CBFA2T2 TPM4 XPO7 RHPN2 TTC21A TMTC1 SLC36A1 MANBA CD5L ARHGAP44 ETV3L
CEP350 ABCB9 PRR14 ALOX5 CCR6 ARHGEF28 DNAH14 JAKMIP3 TCAP ALPK1 ANKMY1 SLC15A4 MSH3 RSBN1 EBF1 FAS FGD5 ENTPD1 ADAD1 SPRYD4 PACSIN2 PTGR1 SLC17A4 KIRREL1 NAA25
ITPR1 LPCAT1 XKR6 RTBDN SURF2 KCNIP4 SMG6 ZNF536 TNFSF8 DACH1 BRF1 CAPN15 MAST1 GPN1 H2BC1 GRXCR1 BCAS3 LMF2 H3C2 TAF8 IL18R1 HGF OPCML BTN3A2 RASA2
ANGPT1 PRKG1 IPCEF1 HCG23 FGF14 PLEKHA7 CABLES1 THPO CYP2C19 DAP3 IL36R ALX4 COL24A1 MEF2D HLA-C SHC4 IWS1 SLC17A3 SLC31A1 GALNT2 HSF2BP TMEM129 ZNF207 GLB1 PTGER3
CRB1 OLFML2B CBL MRPL14 GAK NTNG1 PPL THADA IRF1 ARHGEF15 ZNF512 ASIC2 NUF2 GPR158 KCNH5 PACRG UBN1 SMG1 CKAP5 BAALC EGFLAM RYR2 RSU1 SEC16A MSTO2P
ALPK2 CREB5 SDHAP3 PCNX2 DLGAP4 CNDP2 LRRC4C TMEM72-AS1 ATG10 CPNE8 ORM1 SLC14A2 RPS6KA4 BAZ2A ZBTB38 CTIF SCARA5 MAPT-AS1 PNMA2 SPATA31H1 BYSL CMAHP STARD3 DAO FGGY
FLNB CAB39L MICAL3 SORBS1 CD200R1 PRKCZ PDE1C FGFR4 LOC100130987 MAGI1 POU6F2 FEN1 NRG4 SHC1 PLCB4 CYP4F2 SOCS5 ATG4C CLVS1 KCNQ1 LBP SYN3 AKAP10 ZFHX3 PNOC
CSMD2 ANO2 PDSS2 C4BPB FAM167A-AS1 COL4A2 SIK2 DFFB PLS1 PPFIBP2 DPP10 TMEM132D SGCD CDH2 IGFLR1 MPND LOC100287651 TRIM58 G6PC2 EPS8L2 GYPC LRRC18 DAB1 SRBD1 TIMM23
MIPOL1 SLC16A9 PCSK6 AGAP1 DGKB AKIRIN2 ANKIB1 ALDH2 MDC1 ASPDH DCC IQSEC3 GLYR1 TRAPPC8 BMPER NFASC OR2L13 NAV2 PPM1L BBS7 HLA-B KMT5B KANSL1 TRHDE HECW1
UBXN6 ZHX2 LHPP CRIM1 MEF2C SMOC1 TAF1B UNC5A NEB MTSS1 TRPV4 EHD4 P2RX7 HDAC4 CEP250 NUTF2 ZNF365 ZNF804B ANXA6 ST8SIA5 HLA-DOB PPP2R2B FOXJ3 NRCAM HIGD1C
SMIM19 AKIP1 ELL SPPL2C CPT1B EMSY TAMM41 MED24 SORCS1 FBXO11 ASB2 FAM135B NFATC1 STK32B ABCA1 NCKAP5 BTN2A1 IRF4 FAM184A AP3D1 ABTB2 GSAP ZSCAN31 MAK LVRN
DBN1 SLC20A2 ACAP1 CR1L LINC02145 NFE2 NAALAD2 ICOSLG RSRP1 C3 SLC1A2 SLC6A6 DYRK1A CDH11 P2RY6 DENND1B SFSWAP CD86 FNDC3A LOC284395 DPYSL2 IMMP2L BSPRY OR51E2 MAD1L1
PDZD2 FAM162A UNC13C KIF26B TBC1D22A NLRC5 GRM7 PCCA TAPBPL PLEKHM1 RCHY1 TP53INP2 TP53 POLR1HASP DYSF HBA1 XRN1 CSMD3 DENND4A BCL11A GRIK2 CD36 TMEM79 MCOLN2 TLL1
DUS2 CD1E DENND2B LTA SLC16A12 SKIC8 RIN2 SMARCA2 SLC4A1 PCP4 CDC42BPA QRSL1 ADARB1 ABL1 RYR3 SENP3 TSPAN5 PSMB10 ROBO1 APOA5 PDIA5 GSTM3 FOXN3 OSBPL6 USF1
SGMS1 TRAF3 DRD2 TSNAXIP1 NGFR NFATC3 TUSC3 KCNIP1 PDE11A DNMT3B CHADL ACAD10 BRAP ATP11AUN KCNT2 TENM2 DISC1 TAL1 LYN IRF5 LDLRAD4 OR6N1 GZMB ICOS ATF5
SHISA9 CSF3R TMC2 BEST3 TTC3 PPP2R2C FSTL5 L3MBTL2 ACTL6B LAMA2 NFATC2 PGS1 SAMM50 SORBS2 MYO10 MYO1D KCNQ3 PLEK CYP2C8 RANBP10 EEF1G ATR DNASE2 PREX1 SLC12A4
ZNF559 MME ZFYVE19 PRELID3B MEGF11 CRIPT MLEC SLC35D4 NRXN1 CABP4 LAMB1 MFN2 ELF1 STXBP6 OBP2B H1-2 CORO1B NFKBIL1 LRRK2 UQCC2 RDH10 ALDH7A1 IQCB1 NOS1AP ACADS
CTLA4 NKAIN3 CPEB4 YIPF7 CSF1R NTRK1 DAGLB PKN2 GTF2H1 ACLY NDRG3 NCAPD2 CABP2 CTNNA3 MTCH1 DHRS13 ERC1 SHLD1 TACR1 EDIL3 PPFIA2 ATP1A2 DDC ZNF322 SPRYD7
CXCL2 SOX2-OT BICC1 LIN52 UQCC5 RPS6KB2 TMCO4 MTCL2 ORMDL3 CDK14 KIF5A WDR72 L3HYPDH SPTLC2 SLC4A1AP TPM1 MAN2B1 ADCY10 KLHDC7B SEZ6 RAB31 KCNN2 HIP1 CREBL2 PRPF6
PLGRKT FRMD4A CHKB TAX1BP1 MED1 BOLL SP140 YKT6 IL33 EP300 EXOSC9 INAVA ARHGAP27 OR9G1 TMEM187 PRR7 KHNYN KLF1 MOSPD3 KCTD17 INTS14 DHDDS TYW1 PALM2AKAP2 TTC24
VASP SLC38A10 CENPU TERT RPS11 NUP205 ARVCF GNA14 PLIN4 FBXW8 HIVEP3 PEBP4 EDC4 NDUFAF2 TAFA5 IQGAP2 LOC400794 H4C3 DOCK9 NRIP3 EMC8 HAVCR1 NCOA4 POC1B COL17A1
HERC2 RECK RNF145 RAD50 CASP7 RNF32 IVD SLC25A16 SPAG4 POLR1A LOC100288310 NEU1 TOR3A SPG7 H2BC5 TSEN2 TP63 APOM ABHD12 FAM107A ZFP36L1 IL2 BAD NSF DSTYK
CNPY4 PLA2G15 CEP89 RHBDF1 MAN1C1 PKHD1L1 SNX31 MCTP1 TMEM134 SEC31A AIM2 ADAMTS13 ATP6V1G2 SLC35F5 LDHAL6A TMEM232 DPP8 TNF UNC119B KLHL23 OTUB1 P4HA3 NDUFV1 SESN1 CEP63
ATP6V1E2 TICAM1 PCGF5 ZBTB7B UBE2Q2 TCF7L2 MED25 SEPHS1 NFIA TPD52L3 SYCE3 MCM3AP ATXN1 HSD3B7 C21orf91-OT1 STYXL1 NMNAT2 ANKS1B SDK1 ZFAND4 H2BC6 ASRGL1 COL6A5 TRIM10 CEP57L1
METTL21C DDR2 H2AC1 ZNF583 SENP1 UGT2A3 TTC6 RFTN2 MALRD1 AK9 CEP43 TRIM40 ZDHHC19 SUFU FAM167A GRIA4 ARHGEF11 ASCL3 SRPX PVR OR5V1 NCSTN SLC19A1 PRR5L CETP
PM20D2 SEMA3E HSPBAP1 APOE CBLB APCDD1L TMEM9B WDR35 EEF1AKMT3 CNTN2 TTC28 CENATAC ZNRF3 KIDINS220 FRMD4B NEURL1 CENPQ RPA2 RBBP5 ZNF117 RIPOR2 LAMB4 ARMC2 CDH3 PRR3
KIAA1217 NELFE PTPN1 RIT1 CACFD1 TTI2 SLC17A8 GFOD2 IL1RAP CD84 IGDCC4 ZPR1 ADTRP AIP SLC7A7 SNORD48 EPHA6 TECRL PPP1R12B MX1 ESR2 GABARAPL2 TESK2 HAUS1 ABHD10
MCAT ATP5MF ZSCAN25 BUD31 PRKCQ SLC25A37 PAX3 DOC2GP EIF2AK1 ENKD1 FCRL4 ZNF148 TRIM14 GRIK1 PEX14 ITGB3 PRKAA2 LRRTM4 EGF CEP131 STX17 SMG9 ARHGEF17 CCNA2 KCTD13
MOV10L1 OR12D3 SLA HMGN4 SH2D3A MAP3K1 MMP26 MED30 MYNN CES1 FBXO24 ZSCAN26 ADAR CTF1 ZNF112 VPS13B SLC24A1 PPP1R1B TIPARP CGGBP1 ADAMTS19 SLC39A9 DAB2IP ARMC3 ATP1A4
ALDH9A1 RPL6 RHOQ H2AC4 PLEKHA1 TRERF1 BUD13 FCRLA LRP1 RMND5A PLA2G4A LRRC32 CLRN1-AS1 RALGAPA2 ADAM12 TRA2A KCNH1 PBX2 LRRC3C BCL2L1 GK5 BBOF1 CDKL1 ZSCAN23 GSTP1
NUDT19 GALP ZBTB39 TMEM116 TBX10 KCNJ10 HSPD1 SPIDR MOB4 LOC284837 PRTG LRRC8B TYMS DYNC2H1 C4orf33 ID1 MIR3193 EPHB4 MTX3 GPC5 TRIM5 WWP2 NEIL2 GRB10 EPB41L4A
SLC13A1 USP22 ELL2 ANK2 ADAMTS20 IRAG1 CCDC81 LRRC71 ZBTB25 KCNN3 KLB SF3B1 CCDC88B CMTM8 PLAC9 KRTCAP2 VANGL2 DARS1 SAR1A MMP25 SV2A NDUFAB1 RAB38 ATG2B SMAD1
EXOSC7 GIPC2 S100A1 S100A2 TEP1 SNX29 PRKAB1 MEAF6 UEVLD A2ML1 ILF2 LBH FAM194C QKI NPR1 CKS1B SPEF2 LOC729911 MATN2 SMYD1 SMYD2 SLC22A5 SHISA6 SLIT1 DGKZ
MYO16 SBF1 CACNB1 LOC286190 PAX5 NME7 ESRRG PKDCC COL19A1 TPTE LEF1 CCDC40 PELI1 ITK SLC39A13 CD28 UBE2R2 PTGS1 TSPAN10 SLFN5 EPHB1 COL4A3 GCOM1 CLEC3A PNPLA6
APOLD1 AUH ZNF655 PTCD1 TRPM3 FBLN5 TFCP2 COL26A1 C1QTNF3-AMACR LEPR PFKFB3 SULT1C5P NXPH1 TMEM233 TANC2 ZNF717 MLIP OSTF1 DPY19L1P1 OR6K3 ADIPOR2 TRIM6 SKI SLC29A3 NTNG2
NMNAT1 ATP8B1 MREG PITPNM2 RTCB PTPRT LINC00469 HPCAL1 CAMK4 VPS41 MARK1 MRPL52 FCRLB MYO5B WDR41 GPR137C HNRNPK SOCS6 LOC100507616 GNA12 SLAMF9 CD69 CASK CCDC102B RIMS2
ATXN2L NUP210 LRRC23 LHFPL6 RUNX3 PIGN PLA2G6 KCNK3 FTCDNL1 ABI3 OSBP2 AUTS2 ULK3 ALPK3 HS3ST2 TOPAZ1 LRIG1 LOC100505940 ADAMTS18 ETV6 CHD2 CDK18 LBR PLD5 EIF2B4
LOC100129620 REC114 ARHGAP18 TAS1R1 ZNF333 NEK6 SLC28A3 PYHIN1 KDELR3 CRACR2A ABLIM1 SLC2A12 ZC3H7B RETREG2 SYT11 CEP72 DCPS AHI1-DT CELF2 CPVL HMGXB3 CACNA2D4 IL21 UBA6 TMF1
RNF14 CYFIP2 ACO1 EVA1A TGFA TMEM182 SLC8A3 CRYL1 WLS MTTP NSMAF SLC26A3 FMNL2 MYH15 PIK3AP1 FRY CNTN1 CBS GPM6A SUCLG2 TSGA10 CWC15 ETV3 ZNF607 UFSP2
TOMM40 LOC100133286 NCK2 GPAT4 MSANTD2 NMT2 OSBPL3 LY6G6C EAF2 IFTAP BCL2L12 GNAL GLCCI1 PMVK ZNF217 KLK2 EFCAB6 GRM3 PCGF3 CNN1 MPRIP GAS7 APOBEC4 DSTN LOC100132735
ZNF521 ATP6V1G3 BAG6 OCA2 IGSF9 OGDH VIL1 DELEC1 SF3B4 RAB4B SMC5 SMCP PGLYRP3 RAPGEF1 PPP2R3C TDRP PRKCH SYT9 OR4A15 DNAH10 TAF3 SEZ6L2 CD82 SGIP1 CACNA1E
ABCC6 DNAL4 CEP170B BEND7 BTBD1 COLEC12 PDGFRL ST8SIA2 AQP4-AS1 CTSS OTUD7A LOC100130301 SNTG2 SNHG29 TMEM255B DENND1C TBC1D14 IGFBP7 KAZN HUNK SYNGR1 MON2 TTLL2 VRK1 LOC100132731
LOC643962 DNER HRH1 TENT2 DNASE2B TEK PROX2 HSPA1B TBC1D10A PGBD1 TGFBR3 THSD7B RBM20 TMC3 GNPTAB ANGPT2 PPTC7 SNRPA ACOX1 RAB7A RAB2A LOC100287329 VPS13C CSTPP1 LOC100133207
AKNAD1 EMC9 MACC1 UMODL1 PTGFR PLCH1 PRICKLE2 BORCS8-MEF2B PTPRR S100B RAB3C MEGF10 UBAP2 PXDNL CPSF2 STARD13 HLA-H DDX60L PIGM SORCS3 CLCN3 APTX STYK1 LOC285692 DHODH
ITFG1 EBF2 SGPP2 CHTOP ANK3 SEC61A2 TOM1 ARMS2 AHRR CDH18 UNC13A ULK4 PLPP3 TRAP1 BRWD1 CRCP MIR100HG EIF3L RASAL1 SLC19A4P PPT2 SRCIN1 RAD51 PRPH2 CIT
CASC2 DMD RBM6 LOC645177 ADAM23 DCBLD1 CYP1B1 CASR GALNS PEAK1 KSR2 PTBP3 FAF1 PROKR2 CSGALNACT2 TBCA UBAP2L ZNF486 ABR MARCHF1 AGA TCF7L1 ITGA2 HSPE1-MOB4 XAB2
C12orf42 MTAP MEI1 TCP11L1 PLA2G2C TNS1 ASB3 MYOF PLXNA4 MSI2 SSBP4 TMEM131L ISYNA1 CDC20 MPL CALD1 IL1RN TNFRSF11A C13orf42 TBC1D1 ALDH3A2 VEPH1 MAPK4 WDR7 TACR3
PARD3B CELF3 NUP35 FOXRED1 TBC1D31 KCNMB2 TM6SF1 LINC00466 LARGE1 TTLL5 MKLN1 PPA1 POLE4 UTP6 SPTLC3 KATNB1 ZNF501 CCDC175 ZNF10 DGKQ ROR2 SPAG16 RBMS1 TEX2 FNDC3B
RBMS3 ARB2A GFM1 RASSF5 BABAM2 ASAP1 HLA-DQA2 SPATA13 ADH4 YES1 TECPR1 PUM1 ANAPC1 ANO10 RBP2 NUP98 UNQ6494 PIBF1 TSHZ2 DENND5B CIB4 SLC22A23 GAS2 AGBL4 PCNX1
RALB IL21R PAK6 ME3 HNF1B CHST14 VIRMA SMARCA4 THRA C9orf153 NLRC4 LOC339975 SLC30A6 PTPRE PALLD TNS3 NAV1 ST3GAL1 NUMBL PAIP2B CARD14 TMTC4 DTNBP1 INTS3 RD3
OTULIN RARB GRIN2A ATF3 NETO1 RABGAP1L SNF8 IL40 TRAF5 RPS6KA2 NOSTRIN DAG1 TEKTL1 AFG2A LCP1 IL4I1 ZNF473 ABCA10 C6orf52 PTCHD4 INSC FYB2 MIA2 MUTYH DYNC1I1
KDM4D LACTB AOX2P DDX18 SLC6A13 SLC8A1 LAMC3 NRP1 PDGFD DBH ZNF132 RAC1 SPATS1 ERBB4 SCHIP1 CCT5 GPX6 SNX7 JAZF1-AS1 UBAC2 ZNF471 PPP2R1B TTC23 FMN2 GABRR2
ZNF91 ITGB5 CSTA RASGEF1A TSPAN11 BNC1 LDB2 RIN3 RGS21 RDH16 CCDC3 HK2 ALAD ZDHHC2 LOC100507053 ARHGEF10 RFC3 DUSP19 FHDC1 LOC100128988 TCF12 ZFP3 ATF2 VWA7 GABRR1
XYLT1 TTC1 SHCBP1 SFMBT2 TTC27 GALNT17 HTR1F SP140L ZNF146 DMRT1 ZFP64 LINC01551 EGLN2 MBNL2 TRPV2 DNAJC5B OR52E4 PPM1H POU2F1 CDHR2 ENPP1 PYCR2 CACNA2D1 MLLT3 SLC4A4
VAV1 MYO3B CADM1 LOC440600 MTCL1 LRRC4B SPINT2 LOC339529 CENPO USP48 FLJ16171 LTK ITGB2 PHTF2 COL14A1 FRMD6 CELF4 NEDD4L NUP62 CAMTA2 SHROOM3 FGD3 N4BP1 POLR1E TMEM221
WIZ RGS1 LOC339622 FOXD3 HPD FRK DAAM2 EXT2 APOC1 NLRP2 HEG1 KCNH6 CHID1 DLK1 MYH13 TP53TG1 AKAP8L NRG1 RACK1 CA10 DNMT3A MAML3 MBOAT1 KIRREL3 C12orf60
KHDRBS3 LOC100507291 LUZP2 C19orf12 PREX2 XPO4 PHLDB2 KRTAP17-1 MAP2 MICU1 MDN1 PDE9A ACP6 EDAR THSD7A GABRB1 PCDH9 LINC00486 MCC ABCA11P BCRP2 RGS5 ZNF702P RGS22 FAXC
CWC22 LINC00558 OTX2-AS1 ARPP21 ECT2L ABCA13 EIF4E3 RTN4RL1 CRTAC1 SHISAL2A RPTOR SNRNP70 TMEM132C DNHD1 AKAP9 TSPAN18 LTF SYNE1 DIAPH3 LRRC66 TMPRSS7 DNAAF10 VARS1 TIPRL FLT1
AHCYL2 DSC3 LOC339166 NME4 KCNQ5 CNNM1 FERMT1 PACSIN1 ARHGEF18 SMARCA5 HIC2 RBM47 PPAT IFI44L GPX5 CAPN9 NHERF1 ZNF652 VSTM2L EPB41L4B ALDH1A2 MECOM TASP1 ACTR3 C8A
SERGEF PRMT8 C15orf40 EFCAB11 NUTM1 HNRNPA3 TNFRSF18 GSK3B SULT1C4 DIRC3 CCDC25 TUBGCP6 TREML2 SLCO3A1 FAM221A MRAS BTBD9 TASOR CCDC91 OR10J1 SLC29A1 CPQ RETREG1 TMEM121B FAF2
GPR137B CRACD RGR CLYBL ASTL TCP11L2 AKAP8 PTPN4 SPATC1 CDCA7L DNAH8 IKBKE COX7B2 CD109 CASP3 SUN1 HIPK3 PTPRN2 CHMP2B TNRC18 BRD2 PGM1 HDGFL3 PALS2 ST6GALNAC3
HEATR5B RGSL1 C10orf90 PKHD1 ATP6V1E1 ACVR1B ZNF668 BSND NPC1L1 GDE1 DLGAP1 PLEKHD1 EPHA4 CDKN1A TRAPPC6B HMOX2 AOX1 LRCH1 MAP3K3 PREP C9orf72 FGF1 NUP93 DLC1 RAB10
CCN4 LINC02389 DGKH DLG1 PLXDC2 STAC KAT6B ETV5 ADGRA2 PARP9 RTKN2 TBC1D15 MTHFD1 BCL2 SLC6A1 MAML2 NBEA PTPDC1 FGD4 DDAH1 IKZF5 CATSPERD CMTM7 ACTN4 POLR1D
DAAM1 CPA6 CFTR TMEM59L MPPED2 KLK11 KRT35 THEMIS FILIP1L LINC01630 NAT9 CLSTN2 TNIK TMCC1 TMPRSS4 KCNB2 WNT7A ADGRB1 KLHL26 GRIP1 PTPRG GUCY1A2 CARM1 RNF181 OTOG
DCP2 CROT MPPED1 BAG3 TRPM8 AKAP6 AHI1 ZNF582 APBB2 LOC100128554 NALF1 KYNU KIFAP3 MTPAP ZNF608 NRIP1 TIMCC MMP14 DOCK4 GRB14 CFAP54 MTCH2 ZNF709 ATXN3 SOX6
OR51B5 RASGRP1 STPG4 EOGT SEZ6L AKAP13 KCNK10 LOC100506422 PCDH11Y EPHA7 SNED1 C19orf38 MDH1 TNR ADGRL2 GABRB3 NEBL ZFYVE9 ZNF525 ACACA GRK5 RDX PCDHGC4 TSPAN16 PTPRC
RORC GPHB5 DNAJC6 CBY2 NPM2 ANKFN1 ARID1B SRL VPS13A LOC729950 HLA-F-AS1 NOL10 ZDHHC21 RBFOX2 KIAA0825 BTRC CRBN ZNF677 NTRK3 PHF24 SETBP1 SETX GFRA2 FAM171A1 IRF2
IKZF2 MAN1A1 RFX2 BORCS5 DNAH5 GHSR AGPAT2 SDK2 PREPL SAXO1 RPGRIP1 TPST2 STK24 FCAMR KCNJ15 POLN GPR180 SEC22A CELF1 PKN1 CTBP2 RCC2 GABRA4 LCT GRM5
TSG101 CAPSL FAM219B MPI LOC100506127 FAM13C POU2AF1 MRPL4 MORN1 ATP8B2 C1QB ARPC5 AGTR1 RIMBP2 DENND1A SGCB NTF3 MTERF4 MAP6D1 NRDC RBM18 ATP6V1B2 ARHGAP17 PLEKHA8P1 OSBPL10
ETFRF1 HIVEP2 ZFTRAF1 FOXH1 ARPC1A USP28 ANLN TRIM21 NPAS2 MCU SUSD3 GSDME NEK11 PRTFDC1 TBC1D2 MYOM2 FAM149A ZNF622 TSNAX CLEC4A GLT1D1 EFCAB13 TMEM229B NCOA5 CADPS2
DIPK1C PAFAH1B1 HS3ST4 FBXO32 YAF2 RMP64 KPNA1 ZNF215 GLRA3 KLC1 TMEM120B NFXL1 LGR6 OPHN1 HPGDS UBE2Q1 TEKT5 NDUFS8 C10orf88 IGSF10 PLSCR4 ANO6 FBLN2 CRYBG1 MYO5A
SLC35F4 MYL2 MAP3K7CL MEIS2 RCVRN UGT1A1 ALG9 BMPR2 KCNJ3 EGFR VAMP4 DPEP1 TANGO2 LOC100507424 TBCD RALYL RMDN2 ZNF496 PUM2 ATRN NPSR1 TXNRD2 RPH3A UBE2D3 HPF1
USP3 ZNF664-RFLNA RNF43 PHYH TSNAX-DISC1 RFTN1 PPP3CA MTARC1 STIM1 MBD5 SHISAL1 TK1 B3GALT5 ATXN8OS NDFIP1 CPM ADH7 PRRT1 WWC1 PLEKHG5 SMPD3 FFAR4 NCR2 WT1 PKP4
LRP6 NCS1 TNFSF11 TUT7 MYO18B PDE8A LPAR1 SPINK8 ZNF3 BHMT2 PIGB CNIH3 DUOXA1 CCDC138 PEX5 LETMD1 ANKAR ORAI2 DACH2 PGD ABCC8 RAB11FIP4 WDFY2 ZNF185 PAMR1
FAM24A PRAG1 NFKBIZ ITPKA UQCRB GALNT14 WSCD1 CMBL DNAH12 ZNF667 SCAMP1 DNMBP MRPL36 NNT EXT1 HPSE2 KANK4 ARHGAP30 TBC1D7 TRIM34 RNF212 PTPRO LIN7A BIRC5 RCBTB1
MEIOB SLC35D1 NCAM2 VIM RBM42 SLC35F3 GNL2 MYLK-AS1 LRRC20 RASSF2 SEMA5A CORO1C PTGIS RHBG HACE1 CD46 SHANK3 PSMA2 UROC1 CNST ABCB1 RMDN3 C1orf162 RUNX2 CACNA1A
CCDC186 HDAC11 RSPRY1 MMP27 GUCY2EP CCDC50 IGF1R COPS9 GUCD1 INKA2 DUOX2 GUCY2C CFAP61 LIMK2 IL17RD GSDMC OSBPL5 L3MBTL4 CALN1 TRIM54 MAMDC4 C1orf87 CNTN6 PPARA ZNF304
DNM1 RESF1 MAMLD1 COL11A2 FBXO45 NCAM1 CPT1A BMPR1B ARHGAP21 FHIP2B DCUN1D1 PDE1A GFRAL CDC50CP GREM2 TGFB2 ROR1 MYO1H NEK9 EIF4G3 LOC100630923 DHRS3 UBE2Q2P1 KLHL38 VWA8
EDF1 CHD6 PIEZO2 RBMS2 PKD1L2 VSIG2 MAP7 BID ART3 TMPRSS15 FAM81A AKAP3 VAMP8 SH3TC1 RNF144A FRYL MYH11 KDM4B LYRM7 LOC646736 RGS10 TGM3 NT5DC3 CXCR5 ZG16B
ELAPOR1 RGL1 CDCP1 GXYLT1 IRS1 PTPRM WASL ZNF385D PTPN22 RRN3 LOC100506274 AXIN1 DGKE TARBP1 E2F3 NUB1 UBTD1 DGKD SLC13A3 ADI1 BSN PDPN SULF2 PUS7L TPRG1
MAEA MAGI2 RAB27A NDC80 TECR NMT1 STX7 DEPDC1B ME2 VWC2L ZNF451 FLYWCH1 CAPN14 IL16 METTL18 CAGE1 IP6K3 BARX2 TEX41 PLEKHG4B SLC45A2 ADCY5 VSTM4 DEAF1 GALNTL6
TAF7L ADRA1B DOCK10 COL5A1 SRC NFATC4 TFIP11 CRPPA LAYN DGKG CSN1S2BP KIAA0319 NUAK1 SRRD NRXN3 PAXIP1 MAGED1 FBLN1 IGSF23 ARHGAP26 MGME1 ARL15 MINDY4 WDR86 CD9
EDA SESTD1 MCMBP FREM2 TM9SF2 SH3GLB2 LSM14A PTPRZ1 MAS1 RPL34 TULP4 CCDC174 LCN1 TMEM220 AK5 TENM4 MRPL53 CLHC1 GSR IL10 BCAS4 HECW2 PDE7B SMAD2 FLVCR1
UST MOGS MIER1 RPN2 MIB1 B3GLCT PSTPIP1 IDO2 ABCC10 FAT3 MORN5 PLEKHM3 FAM161A PCLO DNAH17 RRP1B CPLX4 NALCN GGNBP2 PHTF1 DTX3L HMGCLL1 TTC39B MYO5C TOX
IGSF21 HTR2C IFT57 CDC16 WNT16 IQGAP1 NOM1 KIAA1549 GATB PYY FGFR2 KCTD14 URB1 OR5H2 STMN2 TESPA1 NUP188 C5 LINC00254 SIL1 B3GAT2 MYT1L SLIT2 KCNAB1 RBM27
CHL1 TP73 PRPSAP2 PRDM11 ZPBP ITGB1BP1 NKX2-3 TBX5 DEPTOR ADRA1A TTC17 HMBOX1 ZNF616 GFM2 SLC4A7 LOC401324 PFN4 RAPGEF4 SYT1 ADGRD2 WDR59 WNT5B MUC5B PPP1CB PHF21B
NUDT3 FYB1 BCL2L15 VAC14 PATJ INPP4B WHRN IYD EIF2AK4 MADD SLC16A1 ZNF57 ITGB3BP SEMA3F YEATS2 DLEU2 SORD CDH22 PML TRAPPC9 FNDC1 MRPS27 POU2F3 MIR99AHG FKBP15
CCT4 ZBTB20 TRIM44 PRDM10 UBE4B TRPV3 PALD1 NDRG4 COX20 CPNE5 GATA4 TMEM44 UTP18 C1orf52 ITGB8 OMA1 ZNF429 CIPC PRAM1 SPAST LRGUK RNF10 STIMATE-MUSTN1 ACSF3 CDC34
GYS2 DCN CRYAB NUP50 YBX1 CHRNA2 NTN1 HRH2 FURIN NCOA1 DMXL2 DDX43 CDCA7 CREB3L2 RNF213 TDRD1 MSRA KLF12 ARHGAP40 CRYBG2 ZNF75A BTBD8 CUL5 NARS2 KREMEN1
RSPO4 IGFBPL1 RTF1 ZNF221 INPP1 HLA-DMB PSMG2 LYPD5 ATM COG5 CSRNP2 TIAM1 LSS KLHDC8B ATP8A1 LOC100506498 ST8SIA6 ATG3 BBS12 ZNF767P LRRC69 DNMT1 GAB2 MS4A10 RIPK1
UBE2E1 PLG SRRM4 USP35 SLAIN1 SRPK2 CORT AK3 FBXL17 ATP2B3 UBQLNL SLC17A7 TNFRSF10A ODF1 TANC1 PKIB IRF2BPL IMPA2 KLF3 ADAMTS12 ZBTB40 SNAP91
